# positive regulation of potassium ion transport (GO:0043268)

Organism: Homo sapiens
Source: miEAA, GO Annotations indirect mature

microRNAs (115):
- hsa-miR-1-3p
- hsa-miR-103a-3p
- hsa-miR-122-5p
- hsa-miR-1228-3p
- hsa-miR-128-3p
- hsa-miR-1296-5p
- hsa-miR-142-3p
- hsa-miR-15a-5p
- hsa-miR-15b-5p
- hsa-miR-16-5p
- hsa-miR-186-5p
- hsa-miR-192-5p
- hsa-miR-195-5p
- hsa-miR-203a-3p
- hsa-miR-2053
- hsa-miR-2054
- hsa-miR-21-5p
- hsa-miR-215-5p
- hsa-miR-218-5p
- hsa-miR-25-3p
- hsa-miR-26b-5p
- hsa-miR-30a-5p
- hsa-miR-30b-5p
- hsa-miR-30c-5p
- hsa-miR-30d-5p
- hsa-miR-30e-5p
- hsa-miR-3119
- hsa-miR-3121-3p
- hsa-miR-3147
- hsa-miR-3183
- hsa-miR-3190-5p
- hsa-miR-32-3p
- hsa-miR-32-5p
- hsa-miR-335-5p
- hsa-miR-34a-5p
- hsa-miR-3617-5p
- hsa-miR-363-3p
- hsa-miR-367-3p
- hsa-miR-3675-3p
- hsa-miR-3679-3p
- hsa-miR-374c-5p
- hsa-miR-382-5p
- hsa-miR-3926
- hsa-miR-3945
- hsa-miR-424-5p
- hsa-miR-4253
- hsa-miR-4255
- hsa-miR-4282
- hsa-miR-4325
- hsa-miR-4425
- hsa-miR-4432
- hsa-miR-4446-5p
- hsa-miR-4486
- hsa-miR-4496
- hsa-miR-450a-1-3p
- hsa-miR-4512
- hsa-miR-451b
- hsa-miR-4524a-5p
- hsa-miR-4524b-5p
- hsa-miR-4649-5p
- hsa-miR-4696
- hsa-miR-4723-3p
- hsa-miR-4747-5p
- hsa-miR-4793-3p
- hsa-miR-497-5p
- hsa-miR-503-5p
- hsa-miR-504-5p
- hsa-miR-508-5p
- hsa-miR-5196-5p
- hsa-miR-5197-3p
- hsa-miR-520f-5p
- hsa-miR-548av-3p
- hsa-miR-548g-3p
- hsa-miR-548s
- hsa-miR-548u
- hsa-miR-5684
- hsa-miR-6073
- hsa-miR-6124
- hsa-miR-633
- hsa-miR-641
- hsa-miR-646
- hsa-miR-647
- hsa-miR-6501-3p
- hsa-miR-6512-3p
- hsa-miR-655-3p
- hsa-miR-661
- hsa-miR-6720-5p
- hsa-miR-6729-5p
- hsa-miR-6769b-3p
- hsa-miR-6771-3p
- hsa-miR-6795-3p
- hsa-miR-6817-3p
- hsa-miR-6826-3p
- hsa-miR-6828-5p
- hsa-miR-6838-5p
- hsa-miR-6849-3p
- hsa-miR-6862-5p
- hsa-miR-6873-3p
- hsa-miR-6887-3p
- hsa-miR-6892-3p
- hsa-miR-6895-5p
- hsa-miR-7-5p
- hsa-miR-7110-3p
- hsa-miR-7160-3p
- hsa-miR-7161-5p
- hsa-miR-766-3p
- hsa-miR-7703
- hsa-miR-7852-3p
- hsa-miR-877-3p
- hsa-miR-892a
- hsa-miR-9-3p
- hsa-miR-922
- hsa-miR-92a-3p
- hsa-miR-92b-3p
- hsa-miR-939-3p
